Organism: Homo sapiens
Source: ChEA3 tissue library, heart
Content: genes co-expressed with the factor in samples of this tissue

Co-expressed genes (300):
KAT6A, MIMS1, TMEM167B, SGMS1, BMP2K, FBXO8, G2E3, INO80, DDX56, GABPB2, MAP4K2, WDR82, POLR3K, CTD-2206N4.4, URB1, NBPF25P, CYP3A4, SPTA1, PHKB, TPT1P5, RP11-146N23.1, TRRAP, ATRIP, CAB39, FUBP3,
NPHP1, ABTB3, TRIP12, ATP6V1C1, CPLANE1, EGLN3, MAEA, TSEN54, FRMD4A, PIGH, DIP2B, EPS15, PELO, PSMD9, PDXK, GNL2, PREPL, GUCY1A1, RO60, ADSS2, AASS, USP5, CDC42SE2, NCAPD2, LTAP1,
SH3GL1, CDC42BPA, CLCN3, LARGE1, PIM1, RNPEPL1, NFX1, UBXN6, ELOVL7, SLC44A1, TSPAN3, MTCO1P42, CAND1, SPECC1, PNPT1, ZNF800, STAU2, SF3B3, TMEM168, FBXL4, VPS13A, REV1, BROX, CYP20A1, SVIP,
WDR41, BRCA1, TRDMT1, ZNF10, RUNDC1, TRIP11, ZNF667, PIP4K2A, FYTTD1, ZNF175, CALCOCO1, CCDC149, DNAAF5, H1-5, RPUSD3, EIF2AK2, LSAMP, SCLT1, MAD2L1BP, FUNDC1, KIAA1549, RFC2, CSTPP1, UXS1, PPM1L,
PINX1, DEDD2, EFNA5, NCBP2AS2, PRPS2, ZNF20, DNMT1, LAT2, RNF220, REDIC1, LGR6, RGS11, TSPAN10, ZNF641, EMC3, PARP1P1, RP11-889L3.1, VDAC1P5, PF4V1, MGAT5B, CPB1, IMPA2, CTD-2369P2.10, SNRPCP3, DOLPP1,
TMEM119, ZNF335, WDR90, FNDC3A, ZMYM2, GJB4, CCDC162P, TRIM41, NRG2, G3BP1, NSRP1, ARHGAP10, C5orf24, PDCD5, LRP2BP, PLEKHG4B, MYLIP, IRAG2, BCAP29, TSPAN14, NCK2, H2AC18, H2AZ2, MCU, CMIP,
GTF3C5, LEPR, NRAS, CEP120, ABL2, NEDD8, MED16, MRPL4, PDCD4, ALMS1, UBE2E3, HYCC1, FNIP2, SH3BGRL, TAB2, WASF1, MORF4L1, HLA-C, BCLAF1, STK4, RAB6A, EGR3, PRDX2, H2BC4, SEC11A,
BRD9, UPF1, MATR3, CALM2, GNG11, ST3GAL6, GPR22, ITFG1, DESI1, CLOCK, HMBOX1, AHCY, EMC1, HNRNPUL2-BSCL2, ZFAND5, KLHL25, PGRMC1, YIPF4, TPR, BTBD2, MIPOL1, ZNF292, XPO1, SPTB, EIF4EBP2,
BEX3, RBM38, KNL1, AFAP1, AC240274.1, GAN, RBBP4, MAPRE2, OST4, SFXN2, F11R, SENP3, GPI, KIF2A, LPP, LARP1, ATF7, HNRNPH1, ZC3HAV1, RGS18, DNM1L, MARCHF6, ZNF577, TPX2, MTPAP,
MINK1, SNRNP48, DMTN, KBTBD2, ZNF770, PTCD2, PRMT3, GPBP1, PEX13, RNF168, DZIP3, TRPC1, FTH1P2, APPL1, GUF1, AC113404.1, FOXJ3, PCCA, PPP4R3A, FMR1, SH3BP4, ICE2, NAA30, ELF2, OGA,
MTND5P10, MSL2, ATL2, YIPF6, RIC8B, CNOT4, NHLRC2, NADK2, NR1D2, MTMR9, YWHAZ, TUBE1, USP46, BICRAL, RNF146, ARMC8, BKGD, VEZF1, ZNF542P, SLC25A40, RCOR3, ZBED8L, CRYZL1, FAM135A, NCKAP1,
AGBL3, RBPJ, SETDB2, UBN2, QRSL1, YWHAQ, RBM27, ARL14EP, OTUD4, CLPX, SFMBT1, TNRC6A, NCOA2, SATB1, ANKRD46, TMEM170B, MRPS30, ARHGAP12, AGTPBP1, NFAT5, C2orf68, FAN1, MSI2, RAB33B, C9orf72

Transcription factor: GPBP1L1 (GC-rich promoter binding protein 1 like 1)
